# meiotic DNA recombinase assembly

Organism: Bos taurus
Source: Gene Ontology annotations
Aspect: biological process
Evidence codes: IBA biological aspect of ancestor

During meiosis, the aggregation, arrangement and bonding together of strand exchange proteins (recombinases) to form higher order oligomers on single-stranded DNA.

Genes annotated directly (1):
- RAD51C (RAD51 paralog C): involved in, IBA

Identifier: GO:0000707
Parent terms: is a DNA recombinase assembly; is a meiosis I cell cycle process
